Transcription factor: FERD3L (Fer3 like bHLH transcription factor)
Species: Homo sapiens
Database: ChEA3, ARCHS4 co-expression library
Content: the 300 genes whose expression follows the factor's most closely across public RNA-seq samples

Co-expressed genes (300):
IGLVIV-65, OR1X1P, PCMTD1P1, EI24P1, PRDM6, MARCHF11, RPEP2, OR5BN2P, LMX1A, OR5M3, IGHVIII-82, SNRPEP4, FOXA2, PRRT4, KRT8P51, NTN1, VN1R90P, KATNBL1P4, CNKSR3, ELAVL4, OR9R1P, GAP43, SLC36A2, REXO1L11P, MED15P3,
THEM4, SORCS3, ZNF428, POU4F1, ZKSCAN7P1, TMSB15B, NCALD, IFT122, HAND2, CORIN, MED15P9, TMSB10, MAB21L2, STOX2, OR11H1, KRT17P4, CXADRP1, NPM1P30, RPL12P16, NAALADL2, EIF3KP3, NALF1, TWIST1, DPRXP7, STARP1,
IGDCC3, PARD6G, OFD1P17, PRPF38AP2, RPL41, PGM2L1, ETF1P2, STMN2, KLF2P2, EPHB2, SAPCD2P2, RPL12P24, CHRNA7, RHOQP2, KIF26A, CCDC178, RPL26P30, PPIL6, API5P1, OR6C71P, UTP11, MTCO1P54, CELF4, VDAC1P3, COX7A2,
ARSK, LMX1B, DKK2, KIF21A, H4C3, NDUFV3, NPAS3, KHDRBS2, MAP6, SULF1, ZNF318, HOXD9, RFX4, NREP, PHOX2B, SHH, C1QTNF2, TLCD3B, SCN3B, PPIAP24, CDH2, CAMSAP1, SYT13, YBX1P1, CAPS,
ABI2, RIMS4, ZC2HC1A, PGBD4, GTF2IRD2P1, RPL7P18, CDY7P, LDAH, STMN4, ELOBP3, CHRNB2, DEFB118, CADM3, LMO3, BOD1P1, TMSB15A, MARCKSL1, ORC4, GFRA4, OPHN1, OR7E94P, NMNAT2, COX6C, SLCO5A1, HERC2P5,
CCDC73, CATSPERD, FAT3, TENM4, RAD17P1, DCAF12L2, GJC1, DUX4L12, HERC2P8, ZPR1, ZNF445, GTF2IP1, BSNDP3, OR7E91P, NSG2, TMEFF1, MTCO3P13, SPC25, ZBTB8A, OR5M4P, DCAF4L2, OR4Q3, ARMC10, OR52V1P, BASP1,
RPS6KA5, TSPY21P, GPR173, BCAS4, ZNF70, TLE6, ADAM22, RPSAP66, MOV10L1, RAB3C, LSAMP, PGGT1BP1, NBEAL1, RAC1P5, SUPT20HL1, RPL9, KPNA5, NMNAT1, SCN3A, TMEM132C, EIF5AL1, FZD3, GNG4, SLC51A, SORCS1,
SLIT2, HES1, CIMAP2, GPRASP3, LSM11, ATP5ME, MORF4L1P6, PCDHB12, PTMA, UBL5, RPS5P3, NCAM1, TMCC3, TUBA1C, KIAA0408, SLC9A4, PHPT1, PSMD7P1, POU3F4, ZKSCAN3, SPSB4, IGHD1-1, IGHD1-14, IGHD1-20, IGHD1-26,
IGHD1-7, IGHD1OR15-1A, IGHD1OR15-1B, IGHD2-21, IGHD4-11, IGHD4-17, IGHD4-23, IGHD4-4, IGHD4OR15-4A, IGHD4OR15-4B, IGHD5-12, IGHD5-18, IGHD5-24, IGHD5-5, IGHD5OR15-5A, IGHD5OR15-5B, IGHD6-13, IGHD6-19, IGHD6-25, IGHD6-6, IGHD7-27, IGHVIII-22-2, TRBD1, TRDD1, TRDD2,
TRDD3, NMTRS-TGA3-1, TRIM60P10Y, ZNF733P, ELOCP4, PTPRS, CUX2, WNT9B, IGHD3OR15-3A, IGHD3OR15-3B, KRTAP5-14P, YWHAEP2, ELOCP13, SRCIN1, JAM3, SHC1P2, RGS5, ZNF734P, AGAP1, TSPY16P, MTND3P3, FRMD8P1, SUMO2, INSC, REEP1,
IGHD2OR15-2A, IGHD2OR15-2B, GPR32, EXOC5P1, PEG10, NECTIN3, PSMA2P1, RBMY1HP, CNGA3, PIANP, TUB, KNOP1, ZNF506, ACBD7, NDUFS4, ELOCP9, AUTS2, CDY8P, RET, MTND3P20, COL28A1, FZD10, TUBB2B, MAP2, CRMP1,
CHCHD3, HMGN2P4, LINC00265-3P, SCUBE1, MTCYBP10, SYT16, FMN2, TMEM258, PET100, PPIL3, SLC16A7, CA5A, FAM110D, PROP1, ELAVL2, AHCYP4, DEFB109B, IFT22, SHISA9, SLC28A2, SLC35E3, OR2A25, L2HGDH, RPL12P20, PDZD7
